microRNA set: GO0050679 positive regulation of epithelial cell proliferation
Species: Homo sapiens
Database: miEAA, miRWalk GO mature

microRNAs (130):
hsa-miR-24-3p hsa-miR-451a hsa-miR-1-3p hsa-miR-29b-3p hsa-miR-17-5p hsa-miR-30a-5p hsa-miR-760 hsa-miR-192-5p hsa-miR-19a-3p hsa-miR-342-3p hsa-miR-181d-5p hsa-miR-150-5p hsa-miR-542-5p hsa-miR-373-3p hsa-miR-301b-3p hsa-miR-877-3p hsa-miR-221-3p hsa-miR-148b-3p hsa-miR-10b-5p hsa-miR-206 hsa-miR-383-5p hsa-miR-182-5p hsa-miR-450b-5p hsa-miR-21-5p hsa-miR-197-3p
hsa-miR-20a-5p hsa-miR-29c-3p hsa-miR-26a-5p hsa-miR-503-5p hsa-miR-122-5p hsa-miR-124-3p hsa-miR-200b-3p hsa-miR-302d-3p hsa-miR-130b-3p hsa-miR-449c-5p hsa-miR-615-3p hsa-miR-7-5p hsa-miR-500a-3p hsa-miR-429 hsa-miR-34a-5p hsa-miR-16-5p hsa-miR-106b-5p hsa-miR-107 hsa-miR-504-5p hsa-miR-19b-1-5p hsa-miR-20b-5p hsa-miR-335-5p hsa-miR-520g-3p hsa-miR-372-3p hsa-miR-34b-3p
hsa-miR-196a-5p hsa-miR-559 hsa-let-7b-5p hsa-let-7c hsa-miR-331-3p hsa-miR-27a-3p hsa-miR-205-5p hsa-miR-562 hsa-miR-125a-5p hsa-miR-330-5p hsa-miR-135a-5p hsa-miR-193b-3p hsa-miR-200a-3p hsa-miR-152-3p hsa-let-7a-5p hsa-miR-1180-3p hsa-miR-1229-3p hsa-miR-320a-3p hsa-miR-128-3p hsa-miR-10a-5p hsa-miR-215-5p hsa-miR-633 hsa-miR-181a-5p hsa-miR-93-5p hsa-miR-324-3p
hsa-miR-378a-3p hsa-miR-361-5p hsa-miR-302b-3p hsa-miR-25-3p hsa-miR-140-5p hsa-miR-199a-5p hsa-miR-101-3p hsa-miR-141-3p hsa-miR-133a-3p hsa-miR-455-3p hsa-miR-195-5p hsa-miR-155-5p hsa-let-7g-5p hsa-miR-126-3p hsa-miR-877-5p hsa-miR-34c-5p hsa-miR-214-3p hsa-miR-659-3p hsa-miR-148a-3p hsa-miR-34b-5p hsa-let-7f-5p hsa-miR-199b-5p hsa-miR-324-5p hsa-miR-145-5p hsa-miR-146a-5p
hsa-miR-106a-5p hsa-miR-744-5p hsa-miR-200c-3p hsa-miR-133b hsa-miR-134-5p hsa-miR-186-5p hsa-miR-423-5p hsa-miR-98-5p hsa-miR-484 hsa-miR-330-3p hsa-miR-424-5p hsa-miR-183-5p hsa-miR-520h hsa-miR-1226-3p hsa-miR-301a-3p hsa-miR-92a-3p hsa-miR-15a-5p hsa-miR-548d-3p hsa-miR-9-5p hsa-miR-143-3p hsa-miR-147a hsa-miR-338-3p hsa-miR-19b-3p hsa-miR-15b-5p hsa-miR-26b-5p
hsa-miR-320b hsa-miR-326 hsa-let-7c-5p hsa-miR-3176 hsa-miR-125b-5p
